GO0009405 pathogenesis
Rattus norvegicus, miEAA, miRWalk GO mature

microRNAs (3):
rno-let-7a-5p rno-miR-132-3p rno-miR-18a-5p
